GO term: negative regulation of phosphatidylinositol 3-kinase/protein kinase B signal transduction
Species: Caenorhabditis elegans
Database: Gene Ontology annotations
Description: Any process that stops, prevents, or reduces the frequency, rate or extent of phosphatidylinositol 3-kinase/protein kinase B signal transduction.
Identifier: GO:0051898
Synonyms: negative regulation of phosphatidylinositol 3-kinase signaling/protein kinase B signal transduction; negative regulation of PI3K-PKB/Akt pathway; negative regulation of PI3K/Akt signal transduction; negative regulation of PI3K/PKB signal transduction
Parent terms: is a regulation of phosphatidylinositol 3-kinase/protein kinase B signal transduction; is a negative regulation of intracellular signal transduction
Regulates: negatively regulates phosphatidylinositol 3-kinase/protein kinase B signal transduction
Aspect: biological process
Evidence codes: IEA electronic annotation

Genes annotated directly (1):
- sorf-1 (Suppressor of organelle fusion 1): involved in, IEA
